# encephalitis

Organism: Xenopus tropicalis
Source: Alliance of Genome Resources disease annotations
Evidence codes: IEA electronic annotation

A brain disease that is characterized as an acute inflammation of the brain with flu-like symptoms.

Associated genes (14):
- cdk4 (cyclin-dependent kinase 4): implicated via orthology, IEA based on CAK1 (Sce)
- cdk6 (cyclin-dependent kinase 6): implicated via orthology, IEA based on CAK1 (Sce)
- cxcl10 (C-X-C motif chemokine ligand 10): marker via orthology, IEA based on Cxcl10 (Rno)
- cxcl9 (C-X-C motif chemokine ligand 9): marker via orthology, IEA based on Cxcl10 (Rno)
- il1b (interleukin 1 beta): marker via orthology, IEA based on Il1b (Rno)
- LOC105946938 (interleukin-1 beta-like): marker via orthology, IEA based on Il1b (Rno)
- mbp (myelin basic protein): marker via orthology, IEA based on Mbp (Rno)
- nefh (neurofilament heavy chain): marker via orthology, IEA based on NEFH (Hsa)
- nefl (neurofilament light chain): marker via orthology, IEA based on NEFL (Hsa)
- nfkbia (NFKB inhibitor alpha): marker via orthology, IEA based on Nfkbia (Rno)
- ngb (neuroglobin): marker via orthology, IEA based on Ngb (Rno)
- rela (RELA proto-oncogene, NF-kB subunit): implicated via orthology, IEA based on Rela (Rno)
- syf2 (SYF2 pre-mRNA splicing factor): marker via orthology, IEA based on Syf2 (Rno)
- tnf (tumor necrosis factor): marker via orthology, IEA based on Tnf (Rno)

Further genes annotated to more specific terms (23):
- ace (angiotensin I converting enzyme)
- aif1l (allograft inflammatory factor 1-like)
- becn1 (beclin 1, autophagy related)
- ccr2 (chemokine (C-C motif) receptor 2)
- cd40 (CD40 molecule, TNF receptor superfamily member 5)
- cd40lg (CD40 ligand (TNF superfamily, member 5, hyper-IgM syndrome))
- cxcl2 (C-X-C motif chemokine ligand 2)
- cxcl8a (C-X-C motif chemokine ligand 8a gene 1)
- cxcl8a.2 (C-X-C motif chemokine ligand 8a gene 2)
- cxcl8b.2 (C-X-C motif chemokine ligand 8b gene 2)
- e2f1 (E2F transcription factor 1)
- ifnl3 (interferon lambda 3 gene 1)
- ifnl3.4 (interferon lambda 3 gene 4)
- LOC100329164 (interferon lambda3)
- LOC100494223 (protein S100-B)
- LOC101734074 (interferon lambda-3)
- LOC101734966 (interferon lambda-3)
- mmp9.2 (matrix metallopeptidase 9 gene 2)
- rfc1 (replication factor C subunit 1)
- traf3 (TNF receptor associated factor 3)
- tyrobp (transmembrane immune signaling adaptor TYROBP)
- xilr1 (Ig-like receptor 1)
- xilr2 (Ig-like receptor 2)

Identifier: DOID:9588
Synonyms: brain inflammation; Rasmussen's Syndrome; Rasmussen encephalitis; Rasmussen syndrome
Parent terms: is a Inflammation; is a brain disease
Child terms with annotated genes: meningoencephalitis (1); Infectious Encephalitis (23)
